Organism: Homo sapiens
Source: ChEA3 tissue library, circulatory
Content: genes co-expressed with the factor in samples of this tissue

Co-expressed genes (300):
GDAP2, STXBP4, ZNF568, RUFY2, STRN3, RO60, RC3H1, MGA, ARIH1, ZNF674, PGBD4, PIAS2, ZNF570, HACE1, TRIM13, ABRAXAS1, FBXL20, PIK3C3, ZNF493, EXOSC6, DCUN1D1, TOGARAM2, ZNF566, ZNF426, CARF,
ZNF557, MDM4, ZNF891, ZNF527, CEP43, TMEM260, TOR1AIP2, PEX13, CA5A, EPS15, RP11-10O17.1, NAPG, ETNK1, ZNF224, SEPTIN14, TNRC6B, AKAP10, ZFX, C12orf60, CNOT2, TTC39B, SUZ12P1, DUSP19, ZNF490, EML6,
TCEANC, GOLM2, ZNF660, ZNF773, GPLD1, DNAL1, ZNF713, THAP5, CYP3A5, BROX, TRIM38, NUGGC, ZNF665, ZNF121, INPP5B, MTHFD2L, SLX4IP, RSKR, HSPBAP1, ZNF626, CEP44, HYKK, RP11-762H8.2, GANC, LIN7C,
RP11-307A17.2, TMEM33, GSTO2, SNX27, SEC14L6, SUDS3, RFTN2, ZBTB8B, NPFFR1, SMAD4, LRRC74B, ZNF268, SLC35A3, FNIP1, CTD-2245F17.3, ABHD18, TRAPPC2, ZNF780B, SDCCAG8, DR1, MCF2L2, NCOA1, ZNF780A, TLK1, CA5B,
PAPOLG, SLC30A4, ANKS4B, ATP6V0A2, ZNF419, KIR3DX1, SCAND2P, AMY2B, CROCCP3, ZNF765, CEPT1, SRGAP1, NAALADL2, TFAP4, MTR, RAB11FIP2, ZNF652, ACVR2B, C3orf70, YOD1, RBM12B, ZNF273, DCAF16, FBXW7, POLK,
METTL21A, ZBTB8A, LIN54, ZNF333, TMEM68, AC000367.1, TSPAN19, XPNPEP3, GIPR, DENND2C, ZNF540, ZNF383, RP11-111M22.2, ZFAND4, ZNF826P, FAM227A, ZNF200, NCMAP, MCM9, ZNF382, ZNF546, PYGO1, PXYLP1, TRIM72, ZBP1,
TMEM106B, ZNF611, ZNF440, ZNF284, MTX3, POLI, RP5-1198O20.5, GTPBP10, EXOC8, KRABD5, SCIN, ALG14, TULP4, SLC30A7, NT5DC3, ZNF813, SHISAL2A, GPALPP1, MORC3, CHDH, UQCRHL, NANOG, AVL9, WDR31, UBE2W,
METTL15, RNASEH2B, NHLRC3, KLHDC1, ZNF788P, FOXN2, RSRC1, ZNF451, ALG10B, ZNF252P, TMEM184C, PTBP2, ZNF829, ATXN3, VHL, KCNA7, SIKE1, ZNF28, ST8SIA1, ZNF250, ZNF662, ACSF3, SLC30A6, ATL3, EIF4E,
ZNF844, PTEN, ACVR2A, SAG, PALS2, CFAP68, PLA2G4D, MMS22L, ASPA, DCUN1D4, ZNF555, CEP57L1, OTUD7B, OPRD1, ETFBKMT, RP11-231P20.2, PCDHGB8P, CNTLN, SLC35E3, CDKL1, FBXO48, ANGEL2, ZNF766, CUL5, LRRC19,
ILDR2, MEIS1, KLHL28, ZNF101, TMEM41B, CRPPA, CCR4, TMEM67, METTL8, CSNK1G3, PPM1K, ZNF677, GPR83, AC007040.11, ZYG11B, ONECUT3, CSMD3, TTYH1, SPATA17, NOVA1, GPM6B, ACAP2, LCN15, GAN, GCNT3,
MYO15A, RBM27, E2F5, TMEM168, ZNF717, MRPL42, FBXL4, MEIOC, PCDHGA8, LGI1, SMYD4, PLEKHA3, ZNF385C, ZNF70, AP003068.18, THAP6, AKAP5, MTPAP, PTCHD1, ZNF548, CHST12, TCEANC2, NABP1, HLA-DQA1, CYP1A2,
ZNF667, NUBPL, ZNF835, VDAC1P8, ADGRD2, HS3ST3B1, ZNF8, SPPL2A, MYO18A, SDK2, ZNF285, ZNF66, ASB3, ZNF621, PDS5B, PTGR3, TMTC3, TTC17, SLC24A4, COL19A1, CYP4F8, PLXDC1, AGO3, PELI2, ORC2

Transcription factor: ZNF234 (zinc finger protein 234)
